mitochondrial RNA modification
Xenopus laevis, Gene Ontology annotations

Any RNA modification that takes place in mitochondrion.

Identifier: GO:1900864
Parent terms: is a mitochondrial RNA metabolic process; is a RNA modification
Child terms with annotated genes: mitochondrial tRNA modification (2)
Aspect: biological process
Evidence codes: IEA electronic annotation

Genes annotated directly (1):
- rpusd4.L (RNA pseudouridylate synthase domain containing 4 L homeolog): acts upstream of or within, IEA

Further genes annotated to more specific terms (2):
gtpbp3.S, trmt5.L
